# GOCC_UBIQUITIN_LIGASE_COMPLEX

Organism: Homo sapiens
Source: MSigDB 2026.2.Hs, GO cellular component

ubiquitin ligase complex

Members (414):
RNF31, MED1, KCTD10, KLHL6, FBXW8, BUB1B, CDC26, FBXO44, RAD18, USP7, FBXL12, PRAMEF7, ARMC8, DCAF16, SPSB3, RHOBTB2, FBXL5, MKLN1, ASB7, MED12, SPOPL, ASB9, CDC27, KBTBD12, FBXL14,
CKS1B, KLHL8, AUTS2, PRAMEF5, CUL4A, CBX7, KCMF1, KLHL28, RNF20, LZTR1, CUL2, KBTBD4, ERLEC1, KCTD5, RAD51, SPSB2, KLHL9, KCTD13, USP33, ABTB1, FBXO28, FBXW2, FBXW7, CDC20, PRAMEF15,
TRIM27, DCAF12L1, KBTBD8, MED21, UBE2N, ERCC8, BABAM2, PRAMEF20, TOPORS, RAB40C, VHL, KLHL14, ANAPC4, LMO7, KLHL35, ZYG11A, AMFR, DCAF4, KBTBD6, RBX1, KLHL21, SPSB4, FBXO46, GID8, ASB12,
TMEM183BP, ANAPC5, FBXO42, ARIH2, ZSWIM5, TMEM183A, DCAF17, RAB40A, MED31, PRAMEF9, PEF1, BRCC3, PRAMEF13, DCAF8L2, CUL9, UBE3D, CCIN, DDB2, PRAME, OS9, IKBKG, ANAPC1, FBH1, SAMD7, BTRC,
DCAF1, DCAF4L2, RNF217, CACYBP, FEM1A, RING1, ARIH1, FEM1C, TRAF7, FBXW10, UBE2E1, CUL4B, DCAF5, PRAMEF2, FBXO31, PCGF3, PRKN, KLHL29, FBXW11, KLHL26, RNF19B, MED10, PCGF5, UBR4, FBXO34,
CUL3, FBXO43, GID4, DDA1, CDC20B, MGA, FBXO6, PRAMEF17, COMMD1, KBTBD3, FBXO21, WDR77, PHC2, TRAF3, KLHL4, PRAMEF25, UBE4A, GAN, TRAF2, FBXW5, SAMD11, UBR3, TRIM21, TRPC4AP, CBX2,
ANAPC15, BRAP, KLHL3, ZYG11B, NCCRP1, KLHL41, FBXL13, RNF7, PEX2, FBXO9, CUL7, DCAF11, KLHDC3, KLHL24, ANKIB1, FBXL8, KLHL17, FBXL17, ELOC, MEGF8, ARMC5, PRAMEF18, PEX10, RANBP10, FBXL4,
NEDD4, RMND5B, KCTD17, GPR37, PRAMEF6, KLHL10, FBXO7, RNF11, MAX, KLHL13, HDAC6, ZER1, ZSWIM6, PRAMEF1, MARCHF6, BMI1, UBE2S, FEM1B, FBXO24, FBXO22, RNF123, KLHL1, FZR1, FBXL3, GLMN,
UBXN8, PCGF6, KLHL22, L3MBTL2, RNF8, BARD1, MYCBP2, RNF40, FBXL20, UBE2J2, TIFA, UBE2C, CKS2, ZSWIM8, FBXO30, PRAMEF8, FBXL15, DYRK2, KLHL20, TNFAIP1, RNF144A, FBXO15, TSPAN17, FBXL6, CBX6,
KLHL5, CDC16, FBXO27, DCAF15, KLHL2, CBX4, ANAPC10, PHIP, KLHL30, SKP2, KLHL34, PRAMEF27, FBXO2, FBXL19, FBXO39, UBR1, DCAF10, ANAPC16, COP1, KLHL42, FBXL2, CBX8, ZSWIM4, PLAA, PEX12,
ASB18, PRAMEF33, RNF19A, DMAC2, DEPDC5, ANAPC7, FBXO47, UBE2L3, KBTBD2, PCGF1, PRAMEF26, VCP, FBXO3, USP47, BRCA2, WWP2, DCUN1D1, SOCS7, FBXO8, UBE2V1, DCAF12, MED8, IVNS1ABP, STUB1, FBXL21P,
SEL1L, PRAMEF12, RNF144B, RNF2, KDM2B, KLHL32, KLHL38, FBXO16, FBXO40, KLHL31, FBXO36, FBXO33, DTL, WDTC1, ASB11, MED30, PRAMEF14, PHC3, DET1, SMURF2, MAVS, FBXO5, UBE2U, KLHL36, DDB1,
UBE4B, RBCK1, DCAF13, BCOR, LRRC58, TFDP1, ELOB, FBXO48, RNF168, PRAMEF11, KLHDC1, CDKN1B, KBTBD13, MED17, RCHY1, FBXW9, KLHL23, CCNF, YPEL5, FBXO11, MAEA, ASB4, LRRC75A, SPOP, PCMTD1,
PDCD6, RANBP9, RNF14, KEAP1, FBXL7, APPBP2, CUL5, IPP, FBXW4, CSNK2A2, ANAPC11, RMND5A, HERPUD1, LRR1, UBE2J1, PRAMEF19, CAND1, BCORL1, RYBP, DCAF8, CUL1, UBR2, UBE2B, LRRC41, KCTD2,
FBXO25, PRAMEF10, SPSB1, KLHL25, ANAPC2, FBXO41, ANKRD9, FAM8A1, CBLL1, AMBRA1, WDR26, PRAMEF22, FBXO45, SKP1, KLHL18, E2F6, DCAF8L1, FBXO4, SYVN1, ASB16, ANAPC13, FBXO32, FBXO10, ASB15, CSNK2B,
FBXO17, CDC23, PCGF2, DCAF7, KLHL7, FBXL16, SUGT1, MIB2, ASB2, KLHL15, FBXW12, MED11, PRAMEF4, OTULIN, AMN1, ENC1, BRCA1, SHARPIN, UBE2A, TRAF6, DCAF12L2, CSNK2A1, KBTBD7, DCAF6, KLHL40,
KLHDC2, MED7, KLHL12, KLHL11, FBXO38, SOCS2, MAD2L2, KLHDC10, CRBN, YAF2, UBAC1, PHC1, ASB1, DCAF4L1

Exact source: GO:0000151
